# Platelet Activation via GPCR Signaling

Organism: Homo sapiens
Source: Enrichr library Elsevier Pathway Collection
Set type: genes taking part in a curated pathway
Resource: http://www.transgene.ru/disease-pathways/

Genes (49):
- F2RL3 (F2R like thrombin or trypsin receptor 3)
- WAS (WASP actin nucleation promoting factor)
- PTAFR (platelet activating factor receptor)
- PRKG1 (protein kinase cGMP-dependent 1)
- ROCK1 (Rho associated coiled-coil containing protein kinase 1)
- MAPK3 (mitogen-activated protein kinase 3)
- TLN1 (talin 1)
- MAP2K2 (mitogen-activated protein kinase kinase 2)
- RASGRF1 (Ras protein specific guanine nucleotide releasing factor 1)
- PTGFR (prostaglandin F receptor)
- RAC1 (Rac family small GTPase 1)
- F2 (coagulation factor II, thrombin)
- PTGIR (prostaglandin I2 receptor)
- ITPR1 (inositol 1,4,5-trisphosphate receptor type 1)
- RAP1A (RAP1A, member of RAS oncogene family)
- ADCY3 (adenylate cyclase 3)
- GNAS (GNAS complex locus)
- F2R (coagulation factor II thrombin receptor)
- PLCB1 (phospholipase C beta 1)
- MAP2K1 (mitogen-activated protein kinase kinase 1)
- VAMP8 (vesicle associated membrane protein 8)
- P2RY1 (purinergic receptor P2Y1)
- APBB1IP (amyloid beta precursor protein binding family B member 1 interacting protein)
- PTGER4 (prostaglandin E receptor 4)
- GNAQ (G protein subunit alpha q)
- MPL (MPL proto-oncogene, thrombopoietin receptor)
- P2RY12 (purinergic receptor P2Y12)
- THPO (thrombopoietin)
- HTR2A (5-hydroxytryptamine receptor 2A)
- IQGAP1 (IQ motif containing GTPase activating protein 1)
- PRKCA (protein kinase C alpha)
- STX4 (syntaxin 4)
- ITGA2 (integrin subunit alpha 2)
- TBXA2R (thromboxane A2 receptor)
- GNA13 (G protein subunit alpha 13)
- SNAP23 (synaptosome associated protein 23)
- PDPK1 (3-phosphoinositide dependent protein kinase 1)
- NOS3 (nitric oxide synthase 3)
- AKT1 (AKT serine/threonine kinase 1)
- CDC42 (cell division cycle 42)
- MAPK1 (mitogen-activated protein kinase 1)
- RHOA (ras homolog family member A)
- ADORA2A (adenosine A2a receptor)
- ITGB1 (integrin subunit beta 1)
- BRAF (B-Raf proto-oncogene, serine/threonine kinase)
- RASGRP1 (RAS guanyl releasing protein 1)
- ITGB3 (integrin subunit beta 3)
- MYLK (myosin light chain kinase)
- RAF1 (Raf-1 proto-oncogene, serine/threonine kinase)
